pretibial dystrophic epidermolysis bullosa
Homo sapiens, GenCC gene-disease validity submissions

Identifier: MONDO:0007552

Genes (1):
- COL7A1 (collagen type VII alpha 1 chain): strong (autosomal dominant, Genomics England PanelApp); strong (autosomal recessive, Genomics England PanelApp); supportive (autosomal dominant, Orphanet)
